GO term: FHA domain binding
Species: Mus musculus
Database: Gene Ontology annotations
Description: Binding to a FHA domain of a protein. The FHA domain is a phosphopeptide recognition domain found in many regulatory proteins, and consists of approximately 80-100 amino acid residues folded into an 11-stranded beta sandwich.
Identifier: GO:0070975
Synonyms: Forkhead-associated domain binding
Parent terms: is a protein domain specific binding
Aspect: molecular function
Evidence codes: ISO sequence orthology

Genes annotated directly (1):
- Xrcc4 (X-ray repair complementing 4): enables, ISO
